# E2f2 (E2F transcription factor 2)

Organism: Mus musculus
Source: TFLink, small- and large-scale evidence

Targets (32):
- Adh7 (alcohol dehydrogenase 7 (class IV), mu or sigma polypeptide)
- Arl14 (ADP-ribosylation factor-like 14)
- Cdkn2a (cyclin dependent kinase inhibitor 2A)
- Chek1 (checkpoint kinase 1)
- Chmp7 (charged multivesicular body protein 7)
- Cldn9 (claudin 9)
- Crim1 (cysteine rich transmembrane BMP regulator 1)
- Dync1li2 (dynein, cytoplasmic 1 light intermediate chain 2)
- Ece1 (endothelin converting enzyme 1)
- Fbxl21 (F-box and leucine-rich repeat protein 21)
- Fgfr2 (fibroblast growth factor receptor 2)
- Fzd1 (frizzled class receptor 1)
- Kif21b (kinesin family member 21B)
- Lactb2 (lactamase, beta 2)
- Lrrc25 (leucine rich repeat containing 25)
- Mc2r (melanocortin 2 receptor)
- Mcm5 (minichromosome maintenance complex component 5)
- Myl2 (myosin, light polypeptide 2, regulatory, cardiac, slow)
- Or1ad6 (olfactory receptor family 1 subfamily AD member 6)
- Or6c65 (olfactory receptor family 6 subfamily C member 65)
- Or8i2 (olfactory receptor family 8 subfamily I member 2)
- Rabggtb (Rab geranylgeranyl transferase, b subunit)
- Rcc1 (regulator of chromosome condensation 1)
- S100a9 (S100 calcium binding protein A9 (calgranulin B))
- Slc25a48 (solute carrier family 25, member 48)
- Sst (somatostatin)
- Tgfbi (transforming growth factor, beta induced)
- Vmn1r229 (vomeronasal 1 receptor 229)
- Vmn1r40 (vomeronasal 1 receptor 40)
- Vmn1r42 (vomeronasal 1 receptor 42)
- Vmn1r53 (vomeronasal 1 receptor 53)
- Zfp169 (zinc finger protein 169)
